# pecazine

Organism: Homo sapiens
Source: Probes & Drugs

Targets (28):
- SLC6A3 (solute carrier family 6 member 3): biochemical pActivity 4.56
- SIGMAR1 (sigma receptor chaperone 1): cellular pActivity 6.94
- ABCB11 (ATP binding cassette subfamily B member 11): biochemical pActivity 4.0
- OPRM1 (opioid receptor mu 1): biochemical pActivity 5.22
- GFER (growth factor, augmenter of liver regeneration): biochemical pActivity 7.01
- ADRA1D (adrenoceptor alpha 1D): cellular pActivity 7.02
- ADRA2A (adrenoceptor alpha 2A): biochemical pActivity 5.08; cellular pActivity 6.05
- ADRA1B (adrenoceptor alpha 1B): biochemical pActivity 7.34
- HTR2C (5-hydroxytryptamine receptor 2C): cellular pActivity 6.44
- DRD1 (dopamine receptor D1): biochemical pActivity 5.01
- ADRA1A (adrenoceptor alpha 1A): biochemical pActivity 7.04; cellular pActivity 6.41
- HTR6 (5-hydroxytryptamine receptor 6): cellular pActivity 5.9
- DRD3 (dopamine receptor D3): cellular pActivity 5.94
- SLC6A4 (solute carrier family 6 member 4): biochemical pActivity 4.58
- HTR2A (5-hydroxytryptamine receptor 2A): cellular pActivity 6.69
- CHRM4 (cholinergic receptor muscarinic 4): cellular pActivity 7.29
- KCNH2 (potassium voltage-gated channel subfamily H member 2): biochemical pActivity 5.42
- HRH1 (histamine receptor H1): cellular pActivity 8.04
- CHRM3 (cholinergic receptor muscarinic 3): cellular pActivity 7.06
- SLC6A2 (solute carrier family 6 member 2): biochemical pActivity 5.62; cellular pActivity 5.73
- HTR2B (5-hydroxytryptamine receptor 2B): cellular pActivity 6.39
- ADRA2B (adrenoceptor alpha 2B): cellular pActivity 6.57
- CHRM5 (cholinergic receptor muscarinic 5): cellular pActivity 7.48
- CHRM1 (cholinergic receptor muscarinic 1): cellular pActivity 6.88
- HRH3 (histamine receptor H3): biochemical pActivity 4.65
- PTGS1 (prostaglandin-endoperoxide synthase 1): biochemical pActivity 4.67
- CHRM2 (cholinergic receptor muscarinic 2): biochemical pActivity 6.46; cellular pActivity 6.48
- MALT1 (MALT1 paracaspase): inhibitor; biochemical pActivity 6.29; drug target
